Organism: Mus musculus
Source: Enrichr library MGI Mammalian Phenotype Level 3
Set type: genes associated with a phenotype

Genes (1125):
2610005L07Rik Abca1 Abca5 Abcb4 Abcd1 Acd Acox1 Acsbg1 Acsl4 Actb Acvr2a Adam17 Adam19 Adamts1 Adgrg2 Adipor2 Adra1b Adrm1 Aebp1 Aff4 Afp Agap2 Agpat2 Agr2 Agtpbp1
Agtr2 Ahr Aip Aire Akap9 Akt1 Akt2 Aldh1a1 Aldh1a2 Aldh1a3 Alkbh1 Alms1 ALO1 ALO2 Alpl Ambp Amhr2 Amph Antxr1 Anxa7 ao Aod3 Aod4 Apaf1 Apc
Apex1 Apoa1 Apoe Aqp1 Aqp12 Aqp7 Aqp8 Areg Arhgap5 Arhgdia Arid4a Arid5b Arl3 Arl4a Arnt Arnt2 Arx Asb1 Ascl2 Aspm Asz1 Atcay Ate1 Atf3 Atf4
Atg16l1 Atg5 Atm Atn1 Atoh1 Atxn2 Avpr1a Avpr1b Axin2 Axl B2m B4galnt1 B4galt1 B9d2 Bad Barx2 Bax Bcl2l11 Bcl2l2 Bco2 Bdkrb2 Becn1 Bglap Bglap2 Bhlha15
Bicc1 Bid Bin1 Bmal1 Bmi1 Bmp15 Bmp4 Bmp5 Bmp7 Bmp8a Bmp8b Bmpr1a Bmpr1b Boll BPCK Braf Brca1 Brca2 Brd2 Brd4 Bsx Btn1a1 Bub1 C1galt1 Ca2
Ca9 Cacna1d Cacna1e Cacna2d2 Cacnb4 Cadm1 Cadps Camk4 Casp2 Casp3 Casp8 Casr Cav1 Cbfa2t2 Cbl Cbs Cbx2 Ccdc62 Cckar Cckbr Ccl21a Ccna1 Ccnb1ip1 Ccnd1 Ccnd2
Ccne1 Ccne2 Ccr7 Ccs Cd38 Cd44 Cd59b Cdc25a Cdc73 Cdh1 Cdh3 Cdk1 Cdk2 Cdk4 Cdk6 Cdkn1a Cdkn1b Cdkn1c Cdkn2a Cdkn2b Cdkn2c Cdkn2d Cdsn Cebpb Cenpb
Ces1d Cfmq1 Cfmq2 Cfmq3 Cftr Cga Chd2 Chd7 Chek1 Chgb Chrd Chst8 Chuk Cib1 Cited1 Cited2 Cks2 Clcn2 Cldn11 Cldn15 Cnot7 Col1a1 Cpe Cpeb1 Creb3l4
Crebbp Crem Crh Crhr1 Crkl crsp Crtc1 Csf1 Csf1r Csf2 Cst6 Ctcfl Ctnna1 Ctnnb1 Ctnnd1 Ctsb Ctsd Ctsk Ctsl Cul4a Cxcl16 Cxcr2 Cyb5r4 Cyct Cyp11a1
Cyp11b1 Cyp11b2 Cyp19a1 Cyp26b1 Cyp27b1 Cyp7b1 Cys1 Dach1 Dazl Dbf Dcn DDE Ddr1 Ddr2 Ddx20 Ddx25 Ddx4 Dedd DFB Dhcr24 Dicer1 Disp1 Dkkl1 Dlg1 Dll1
Dlx3 Dmc1 Dmd Dmrt1 Dmrta1 Dmrtc2 Dmtf1 Dnaja1 Dnajc3 Dnajc5 Dnd1 Dnmt3l Drd2 Dsg4 Duox2 DWT E2f1 E2f4 E2f6 Eaf2 Ebf2 Ece1 Eda Edaradd Edn1
Ednra Efemp1 Efnb1 Egfr Egln3 Egr1 Egr4 Ehd1 Ehd4 Eif2ak3 Eif2s2 Eif4g3 Elavl1 Elf5 Elmo1 Elovl3 Emx1 Emx2 Epha4 Ephb2 Erbb2 Erbb3 Erbb4 Ercc1 Ercc2
Ercc3 Ero1b Esr1 Esr2 Ets2 Etv4 Etv5 Etv6 Ewsr1 Exo1 Extl3 Exz1 Exz2 Eya1 Fads2 Fanca Fancc Fancd2 Fancg Fancl Fancm Fasl Fas Fbln1 Fbxl20
Fem1b Fen1 Fga Fgf10 Fgf8 Fgf9 Fgfr1 Fgfr2 Fhl5 Figla Fign FIT5 Fkbp4 Fkbp6 Fmr1 Fndc3a Folr1 Fos Foxa1 Foxa2 Foxb1 Foxc1 Foxd1 Foxe1 Foxg1
Foxl1 Foxl2 Foxm1 Foxn1 Foxo1 Foxo3 Foxp3 Fshb Fshr Fstl3 Fus Fxr1 Fyn Fzd4 Fzd5 G6pc3 Gal Gal3st1 Galnt3 Galp Gamt Gata2 Gata3 Gata4 Gba2
Gbvq1 Gcg Gcgr Gcm2 Gdf11 Gdf7 Gdf9 Gdnf Gfus Ghr Ghrhr Gimap5 Gja1 Gja4 Gli1 Gli2 Gli3 Glis3 Glrb Glud1 Cycs Gna11 Gnai2 Gnas Gnpat
Gnptab Gnrh1 Gnrhr Golga3 Gpat4 Gpbar1 Gpr149 Gpr39 Gprc6a Gpx1 Grb10 Gsk3b Gsn Gsx1 Gtsf1 Guca2a Gucy1b1 H19 H2-Ab1 H2ax H6pd Hadh Hdac2 Herc2 Hes1
Hesx1 Hexb Hhex Hhip Hif1a Hip1 Hlx Hmga1 Hmga2 Hmgb2 Hmox1 Hmx2 Hmx3 Hnf1a Hnf1b Hom1 Hoxa10 Hoxa11 Hoxa13 Hoxa3 Hoxa5 Hoxa9 Hoxb13 Hoxb3 Hoxc6
Hoxd13 Hpgd Hprt1 Hpse Hpw1 Hras Hsd11b1 Hsd17b4 Hsf1 Hsf2 Hspa2 Htatip2 Htr1b Htr2a Htr3a Htt hubb Icos Id2 Ifng Ift88 Igf1 Igf2bp1 Igfbp3 Igh
Ighm Ihh Il10 Il10rb Il12rb2 Il22 Il25 Il2rb Il6 Il6st Ildr2 Immp2l Inha Inhba Inhbb Inpp5b Ins1 Ins2 Insl3 Insl6 Insm1 Insr Invs Ip6k1 Irs1
Irs2 Isl1 Itga2 Itga3 Itgav Itgb1 Itpr2 Jag1 Jak2 Jam3 jg Jun Jund Kcmf1 Kcnj6 Kcnn4 Kdm1a Kdm3a Kif18a Kiss1 Kiss1r Kit Kitl Klb Klf4
Klf5 Klf6 Klhl10 Mafa Kmt2e Kras Krt19 Krt25 Krt71 Lactb2 Lalba Lama2 Lamc1 Lasp1 Lats1 Lbr Lcat Ldlr Lef1 Lepr Lfng Lgr4 Lhb Lhcgr Lhx1
Lhx3 Lhx4 Lhx9 Lif Limk2 Lipa Lipc Lipe Tbx1 Lmna Lmtk2 Lrat Lrp2 Lrp4 Lrpap1 Lta Ltsw1 Ltsw2 Lvs Ly6e Mab21l1 Mad2l2 Mael Mafb Magel2
Man2a2 Man2b1 Manba Map3k14 Map3k4 Map3k7 Gck Map7 Mapk8ip1 Mark2 Mc2r Mcm2 Mcph1 Mdc1 Mecp2 Med1 Mei1 MEI2-7 Mei4 Men1 Meox2 Mertk Mfge8 Mgmt Mhstq1
Mhstq2 Mir132 Mir212 Mir375 Mitf Mks1 Mlh1 Mlh3 Atr Mmp14 Mmut Mnt Mnx1 Mos Mgat2 Morc1 Mov10l1 Mpg Mpv17 Mpzl3 Mrtfa Msh4 Msh5 Msmb Mst1r
Msx1 Msx2 Mt1 Psap Mtv2 Muc1 Mxi1 Mybl1 Myt1 Nanos2 Nanos3 Nbea Nbn Ncdn Ncf1 Ncoa1 Ncoa2 Ncoa3 Ncoa6 Ndc1 Ndfip1 Ndst1 Nectin2 Nek1 Neo1
Neurl1a Neurod1 Neurog3 Nf1 Nf2 Nfatc3 Nhlh2 Nidd5 Nidds Nit1 Nkd1 Nkx2-1 Nkx2-2 Nkx2-3 Nkx3-1 Nkx3-2 Nkx6-1 Nme1 NMF15 NMF356 Nobox Nog Myc Nos1 Nos2
Nos3 Notch1 Notch2 Npc1l1 Npepps Nphp1 Nppc Cnp Npr2 Npy4r Nr0b1 Nr0b2 Nr1h2 Nr1h3 Nr2c2 Nr2f2 Nr3c1 Nr5a1 Nr5a2 Nr6a1 Nrg1 Nrg3 Nrtn Ntn1 Ntrk2 Nuak2
Nupr1 Nxf2 Oas1d Oca2 Ocln olt Onecut1 Onecut2 Oprm1 Osr1 Otp Ots1 Otx1 Otx2 Ovol1 Oxt Pafah1b1 Pafah1b2 Paip2 Pank2 Papolb Parl Patz1 Pax2 Pax3
Pax4 Pax6 Pax7 Pax8 Pax9 Pbx1 Pcid2 Pcna Pcsk1 Pcsk2 Pcyt1b Pdcd4 Pdgfra Pdk1 Pdpk1 Pdx1 Per2 Pex13 Pex2 Pex5 Pex7 Pfdn5 Pgap1 Ggt1 Pgm3
Phc1 Pick1 Pik3ca Pik3cb Pik3cd Pin1 Pitpna Pitx1 Pitx2 Pitx3 Piwil1 Piwil2 Piwil4 Pkhd1 Plag1 Plau Plcb1 Plcd1 Pldi Plekha1 Plg Pms2 Poc1a Pofut1 Polg
Rbp4 Pomc Postn Pot1b Pou1f1 Pou2f1 Pou3f2 Pparg Ppm1d Ppp1cc Ppt2 Prdm16 Prdm9 Prdx4 Prf1 Prkar1a Prkcd Prkci Pkd1 Pkd2 Prkdc Prl8a2 Prlr Prokr2 Prop1
Prox1 Psen1 Psip1 Psmc3ip Ptch1 Ptdss2 Pten Ptf1a Ptger2 Ptgs1 Ptgs2 Pth2 Pthlh Ptk2 Ptpn1 Ptprf Ptprs Ptprv Pttg1 Ptx3 Pum2 Pxmp2 Pzp2 Rab27a Rac1
Rad18 Rad23b Rad50 Rad51c Rag1 Rag2 Rara Rarb Rarg Rasgrf1 Rb1 Rbl1 Rbp1 Rbpj Rdh10 Rec8 Rela Relb REPRO14 REPRO15 REPRO16 REPRO19 REPRO20 REPRO21 REPRO26
REPRO30 REPRO31 REPRO33 REPRO36 REPRO46 REPRO47 REPRO48 REPRO49 REPRO50 REPRO51 REPRO52 REPRO53 REPRO54 Ret Rfx4 Rfx6 Rhbdf2 Rictor Rims2 Rln1 Rnf17 Rnf212 Rnf8 Ror2 Rpgrip1l
Rph3al Rps6 Rps6kb1 Rpsa Rrm2b Rspo1 Rspo2 Rtn4rl1 RTWQ1 RTWQ2 Runx2 Runx3 Rxfp1 Rxfp2 Rxra Rxrb Safb Satb2 Sav1 Sbf1 Sc5d Scd1 Scg5 Scgb1a1 Scmh1
Sdc1 seb Sec61a1 Sel1l Septin12 Serp1 Serpina5 Serpine2 Serpinf1 Serpini2 Sertad1 Sfn Sfrp1 Sfrp2 Sgo2a Sgpl1 Sh2b1 Sh2d3c Shc1 Shh sho Siah1a Sim1 Sirt1 Six1
Six5 Six6 Skp2 Slc12a2 Slc14a1 Slc17a5 Slc19a1 Slc19a2 Slc23a2 Slc25a31 Slc26a3 Slc26a4 Slc2a2 Slc2a4 Slc30a4 Slc4a2 Slc6a3 Slc9a3 Smad1 Smad2 Smc1b SMK Smpd3 Smtw1 Smtw2
Snai2 Snca Soat1 Socs2 Socs7 Sod1 Sohlh1 Sohlh2 Xdh Sox10 Sox11 Sox17 Sox2 Sox21 Sox3 Sox8 Sox9 Sp4 Sp6 Spag16 Spdef Spen Spink1 Spmap2 Spmd1
Spo11 Spop Srd5a1 Srd5a2 srn Sry Sstr5 St13 St14 Star Stat3 Stat4 Stat5a Stat5b stb Stc1 Stc2 Stk11 STOL Stra8 Strbp Stx1b Stx2 Sult1e1 Sun1
Supv3l1 Syce1 Syce2 Sycp1 Sycp2 Sycp3 Sytl1 Sytl4 Taf4b Taf7l Tbpl1 Tbpl2 Tbx19 Tbx3 Tcf21 Tcf7l2 Tcirg1 Tcof1 Tcra TCTE3 Tdrd1 Tdrd12 Tdrd6 Tdrd9 Terc
Terf1 Tert Tesq1 Tesq2 Tesq3 Tesw1 Tesw2 Tex11 Tex12 Tex14 Tex15 Tex19.1 Tfam Tfcp2l1 Tff2 Tfpi Tgfa Tgfb1 Tgfb2 Thbs1 Thra Thrb Tial1 Timp1 Timp3
Tiparp Tkt Tle5 Tmf1 Tmpo Tmprss6 Tnfaip6 Tnfrsf11a Tnfsf11 Tnk1 Tom1l2 Top3b Tpo Tpst2 Traf6 Trh Trip13 Trp53inp1 Trp63 Trp73 Tshr Tsn Tssk1 Tssk2 Tsvw1
Tswt Tub Twsg1 Uaca Ubb Ube2b Ube3a Ubr2 Unc13a us Usp1 Utp14b Vamp2 Vamp8 Vav2 Vdr Vegfa Vgf Vipr2 Vps54 Vrk1 Vsx2 Vti1b Was Wdr77
Wfs1 Whrn Wnt4 Wt1 WW1 Wwox Xiap Xpa Xpl Ybx2 Ybx3 Zbtb16 Zdhhc21 Zeb1 Zfp110 Zfp148 Zfp384 Zfx Zglp1 Zmynd15 Zp1 Zp2 Zp3 Zpbp

Gene set: MP0002163 abnormal gland morphology
